Gene set: Cytarabine
Species: Homo sapiens
Database: Enrichr library PhenGenI Association 2021
Set type: genes mapped to variants associated with a trait
Resource: https://www.ncbi.nlm.nih.gov/gap/phegeni

Genes (34):
APCDD1L-DT, PLD5, MAD2L1, CGREF1, TOPORSLP, DIS3L, RAD21L1, FAM241B, LRTM1, FGF6, TUSC3, ZNF215, CADM1, URB2, CTCFL, MIR4311, WNT5A, PDE5A, MIR383, YTHDF1, PDPN, MTND1P20, EPHA7, FGF23, SLC6A5,
MTND4P25, SMC2, MCC, BIRC7, NELL1, LRRC38, HMGB1P26, LRRTM1, LNX2
